Organism: Homo sapiens
Source: ChEA3 tissue library, lung
Content: genes co-expressed with the factor in samples of this tissue

Co-expressed genes (300):
RPL21P112, RP11-465N4.2, TMEM14DP, RP11-771F20.1, HSPA8P18, HMGB1P45, SPRYD3, RALBP1, RP11-305B6.1, FGF9, RCVRN, RP11-434D12.1, AOC4P, SMARCE1P1, LENG9, RBM43, ZFHX4, KBTBD12, RP11-3D23.1, KCNA4, MTND1P15, ZNF497, PHKG1, COL27A1, MIXL1,
NCBP3, ST13P5, RP11-617J18.1, RP3-342P20.2, GSTT4, CTC-329H14.1, DNAAF8, CTRL, RP11-546B8.5, CPB1, DAZAP1, RP5-994D16.12, RP11-701I24.1, SLC7A9, GSTM4, SPDYE21, RP11-151F5.2, RP11-464D20.2, AC006335.11, CFL1, NPM1P39, TSHZ3, AGPAT3, CTD-2290C23.2, ZNF503,
LRRC3, EIF5AP2, HSPA8P7, BCL2L13, NPM1P33, TRIM41, LRRC58, SYNC, KIAA0930, ACTG1P17, TSGA13, PRCP, RPS7P1, RP11-93O17.2, C10orf67, GNB1L, RP11-162A23.5, HOXB5, RHOJ, SDC3, CNKSR2, TUBB6, RNF214, EEF1A1P7, DDX50,
UBTFL9, TBX5, ZCCHC24, HMGN1P14, ARID3A, RABGGTA, SYT14, ACVR2A, GCNT4, DCUN1D3, RAX2, EEF1A1P4, LLNLF-187D8.1, RP11-401E5.2, PDGFA, TBC1D2, TIAL1, FADS3, MAP1S, RP11-334E6.2, RNASEH2B, RPS6P20, EEF1A1P22, SLC38A5, TNFRSF13C,
RPGRIP1, ZNF570, RP11-529H20.3, KIAA1210, FBXL17, RBM41, ZNF446, RP11-113I24.1, SNAPC1, AS3MT, OR5H1, ERCC4, BCDIN3D, GAPDHP72, PPM1N, RP2, MYOG, EFR3B, TIMM8B, SLC8B1, MRE11, NTNG1, RNF122, GPR85, TCF21,
ENPP1, DNMT3A, ZNF490, SULT1A1, C3orf62, PCNX2, KCNJ3, NFIC, ZNF578, KBTBD7, COMMD10, GRIN2A, GGACT, RP5-994D16.11, KLHL30, ADH6, CHST5, FGF8, YBX1P10, FAM110B, MLIP, WNT3, KLLN, LRRC37A, MARVELD3,
LCAT, SCUBE1, TOX4, SLC60A2P1, MAGEH1, RP11-43P5.1, C1DP3, ABC9-43961700F1.1, TMEM14B, RP11-367E12.4, FUT1, AL513523.1, AL513523.2, AC073055.2, NLGN3, LRRC19, AC073072.6, HDDC2, AC074019.2, RP11-347C12.3, RASL12, OR4A4P, REX1BD, GSTM3, AC110926.4,
MRO, SLC2A4, PAX5, ZNF100, TWIST1, KRTAP6-3, SLC30A7, GABBR2, GPM6B, CYP2B6, RP13-130D24.1, PRKN, ASNSD1, MICOS10, STIMATE, CCDC136, ARHGAP44, RAD52, RUFY2, FAM162B, SLC17A8, PAK3, AGGF1P7, TREH, RP11-358L22.2,
PPP2R5B, CYCSP35, RPL36A-HNRNPH2, C11orf68, MTND1P31, FAM234B, USF1, HAUS5, YBX1P1, MARVELD2, RALYL, TTC39C, EDNRA, FAM184B, E2F6, CACNG2, ROR1, EID2, GRM3, ADH1B, NEUROD1, RP11-475C16.1, EIF5P1, SCAI, TIMM50,
CTC-479C5.12, OSBPL6, BAP1, RAB2B, MTHFD2P1, FGF18, COMP, PGAM1, ZNF333, SSH1, PPARA, KANK1, AHDC1, DCN, RFTN2, RP11-54P19.1, SHOX, PRLHR, GTF2IRD1, ZNF875, RPL21P131, DGCR5, CTD-2192J16.22, KANK2, CELF4,
SRP54-AS1, RP11-473P24.2, GPATCH2, RP11-451G4.2, RESP18, TBX4, RAD54L2, TBC1D3I, ZNF268, ZNF70, HNRNPH3, ZNF546, ABCA8, NDN, FMR1, CNR2, WBP4, LRRC4C, HLX, OR5AK2, RP11-535N6.2, RPS3AP46, DPP6, SLITRK5, MMP2,
ARHGEF26, TBX2, RDH5, ZNF280B, FIBIN, VAMP2, LDB2, FZD1, CCBE1, RPS7P11, ACVR2B, FAM114A1, TBX3, OSR1, VN1R36P, ZDHHC2, RP13-685P2.8, MTHFD2P6, OR4E1, TRIM45, PGBD4, MED18, RP11-707M1.9, CDO1, AF196972.4

Transcription factor: HOXA5 (homeobox A5)
